Organism: Homo sapiens
Source: TargetScanHuman 8.0
Method: default predictions from seed matches in 3' UTRs; a lower score predicts stronger repression

Cumulative weighted context++ score -0.4 or lower (19):
- LRMDA (leucine rich melanocyte differentiation associated)
- NUDCD1 (NudC domain containing 1)
- HELLS (helicase, lymphoid specific)
- ZNF146 (zinc finger protein 146)
- NEUROG2 (neurogenin 2)
- CLK4 (CDC like kinase 4)
- YWHAB (tyrosine 3-monooxygenase/tryptophan 5-monooxygenase activation protein beta)
- GNGT1 (G protein subunit gamma transducin 1)
- CLGN (calmegin)
- NKAPD1 (NKAP domain containing 1)
- DCUN1D4 (defective in cullin neddylation 1 domain containing 4)
- TPT1 (tumor protein, translationally-controlled 1)
- GAD1 (glutamate decarboxylase 1)
- SLC25A35 (solute carrier family 25 member 35)
- FAM151B (family with sequence similarity 151 member B)
- DLX2 (distal-less homeobox 2)
- SAMD5 (sterile alpha motif domain containing 5)
- DRC5 (dynein regulatory complex subunit 5)
- PLS1 (plastin 1)

Score from -0.4 to -0.2 (73):
- SKIL (SKI like proto-oncogene)
- UNC93B1 (unc-93B1 regulator of TLR signaling)
- STK36 (serine/threonine kinase 36)
- ALKAL2 (ALK and LTK ligand 2)
- AL356356.1
- SLC50A1 (solute carrier family 50 member 1)
- NPAS2 (neuronal PAS domain protein 2)
- SEPTIN7 (septin 7)
- RFX4 (regulatory factor X4)
- CCNT2 (cyclin T2)
- HINT1 (histidine triad nucleotide binding protein 1)
- PTCHD1 (patched domain containing 1)
- CCNJ (cyclin J)
- DNAJB9 (DnaJ heat shock protein family (Hsp40) member B9)
- DLX4 (distal-less homeobox 4)
- DAP (death associated protein)
- SAR1B (secretion associated Ras related GTPase 1B)
- CNIH1 (cornichon family member 1)
- BCL2L11 (BCL2 like 11)
- RP11-47I22.3
- EMC2 (ER membrane protein complex subunit 2)
- CLYBL (citramalyl-CoA lyase)
- CD6 (CD6 molecule)
- IQSEC3 (IQ motif and Sec7 domain ArfGEF 3)
- GUCD1 (guanylyl cyclase domain containing 1)
- PTBP1 (polypyrimidine tract binding protein 1)
- HOXD13 (homeobox D13)
- GRM5 (glutamate metabotropic receptor 5)
- SRL (sarcalumenin)
- PRDM6 (PR/SET domain 6)
- BAG2 (BAG cochaperone 2)
- PIGF (phosphatidylinositol glycan anchor biosynthesis class F)
- TMSB15B (thymosin beta 15B)
- TTC14 (tetratricopeptide repeat domain 14)
- MME (membrane metalloendopeptidase)
- ZNF423 (zinc finger protein 423)
- DSC3 (desmocollin 3)
- GCFC2 (GC-rich sequence DNA-binding factor 2)
- E2F4 (E2F transcription factor 4)
- HNF4G (hepatocyte nuclear factor 4 gamma)
- SERBP1 (SERPINE1 mRNA binding protein 1)
- USP18 (ubiquitin specific peptidase 18)
- DCAF12 (DDB1 and CUL4 associated factor 12)
- HS6ST3 (heparan sulfate 6-O-sulfotransferase 3)
- VPS39 (VPS39 subunit of HOPS complex)
- KLF12 (KLF transcription factor 12)
- GARIN5B (golgi associated RAB2 interactor family member 5B)
- HAT1 (histone acetyltransferase 1)
- UBR2 (ubiquitin protein ligase E3 component n-recognin 2)
- XIAP (X-linked inhibitor of apoptosis)
- SNX30 (sorting nexin family member 30)
- DZIP3 (DAZ interacting zinc finger protein 3)
- TBL1XR1 (TBL1X/Y related 1)
- ATG5 (autophagy related 5)
- GLRB (glycine receptor beta)
- HS3ST3B1 (heparan sulfate-glucosamine 3-sulfotransferase 3B1)
- DCLK1 (doublecortin like kinase 1)
- ACOX1 (acyl-CoA oxidase 1)
- FBXO8 (F-box protein 8)
- HTT (huntingtin)
- PLPP6 (phospholipid phosphatase 6)
- TNFRSF11A (TNF receptor superfamily member 11a)
- RCE1 (Ras converting CAAX endopeptidase 1)
- C18orf54 (chromosome 18 open reading frame 54)
- MDM4 (MDM4 regulator of p53)
- FAM131B (family with sequence similarity 131 member B)
- HLF (HLF transcription factor, PAR bZIP family member)
- CARMIL2 (capping protein regulator and myosin 1 linker 2)
- DLG1 (discs large MAGUK scaffold protein 1)
- ZMYND11 (zinc finger MYND-type containing 11)
- CRY2 (cryptochrome circadian regulator 2)
- HOXA1 (homeobox A1)
- SMOC1 (SPARC related modular calcium binding 1)

Score weaker than -0.2, or not scored (284):
METTL24, PGR, SRA1, SH3RF2, BTN3A2, DKFZP779J2370, RER1, HSPA2, ACACB, ABI2, NFYB, FAM199X, SNTB2, SETD3, CASK, MOSMO, ABCG1, NSL1, RPS6KA3, CUL4A, TM9SF3, HOXD11, TOB2, SPATS2L, NFIA,
FNDC3A, SOX5, TSC22D3, PURA, SP4, NEO1, TRIOBP, VPS41, AGPS, UBA6, AP5M1, NTNG1, CAPN7, DEFB105B, DCP2, RBM48, MLLT3, FRMD5, BICRAL, RAB11FIP3, ANKFY1, TNPO1, DNAJB5, HDLBP, FANCD2,
EXOC8, AP2B1, IKZF5, SLF2, TTC39B, PLRG1, C1orf116, ATP6V0A2, CAD, DGKI, PTPN12, CDC23, GALNT1, LRP4, KDM7A, SRSF7, NAA50, TRIM13, GATAD2B, ZC2HC1A, ETNK1, JUN, FAS, BAHD1, NFIB,
PATZ1, CMTR2, AQP2, BTN2A1, FUS, SV2C, LINC01551, DTHD1, RNF169, PSME3, MSH6, TBC1D4, PRKAB2, FZD5, RAB11FIP1, BTG1, ITPRIPL2, DSEL, PKP4, GATA6, ESRRG, SOCS7, TCF7L2, RNF125, RELCH,
ENPP6, EBF1, EXOSC3, FBXO45, SPRY3, TMF1, ZNF521, RFX3, EVX1, BTNL8, CELF2, RALY, CLIC5, ABL2, SMAD3, MAP3K2, LDHC, POLR3D, SDHC, BTN2A2, ZBTB7A, CPEB2, SDK2, ZFC3H1, MICAL2,
LRP8, KLHL15, SCAF8, SOBP, CFL2, FLNB, UVRAG, PLXNA1, SLC4A8, ENC1, RAB1A, FGFR1, CPOX, NFYA, UBE2D3, TOX3, SLC7A6OS, IRX5, TMEM106B, DNAAF10, CYP27B1, ZFP69B, DDHD1, MNT, C1orf35,
CLVS2, PRKCA, RUNX1T1, CDR2L, HSPA4L, FGF12, ZFP36L2, PXN, METAP1, FRA10AC1, ETV5, MBD5, KIF1B, RAP1B, HYCC2, GLIS3, AUTS2, VKORC1L1, TRIM44, VPS35, ZNF148, PCGF5, COL4A4, KRAS, TTC9,
UBN1, CLCC1, CNOT7, ZNF207, NWD2, POLR1D, CXXC4, RANBP10, ARL3, PPP4R3A, BTN3A1, MRPL17, IGF2BP2, PPARGC1B, CYSLTR2, RHOQ, PEX7, PSMD1, PCBD2, DPYSL3, TBX2, HELZ, ZDHHC9, TIMM8A, HMGB1,
CSMD3, BRAP, LGALS8, PAK3, MEF2A, UBXN7, TCF4, CCNDBP1, ELAPOR2, ASCC1, NEGR1, TMEM200B, EMB, UBE2V2, SIAE, ITCH, LZIC, CYP19A1, TSPAN31, CUX2, VTI1A, CSNK2A1, BLCAP, NUCKS1, FOXD1,
WBP11, KCNJ5, FAM204A, ZNF24, GABRB1, ULK2, CCDC50, SLC35D1, NIPBL, RORA, PDCD6IP, TXLNG, SLC16A7, LSAMP, TNRC6C, PPIP5K2, GABPA, CHD1, ELAVL3, PAX6, MARCKS, EIF2S3, LCOR, RRM2B, BAZ2A,
GRIN2A, CCNY, SLC6A6, FAM120A, PKHD1, LRIG1, ZFYVE28, BCL6B, ARMH3, CTNNBL1, UBR1, CDPF1, FOXD3, PPP1R9A, DEFB105A, ZEB2, GTPBP10, GEMIN6, ENAH, SLC24A4, HHIP, SOCS6, DIXDC1, TMEM245, TRMO,
FOSL1, ZNF652, POFUT1, SFTA3, CPEB4, LENG8, FOXO4, HACE1, RXRA

microRNA family: miR-216b-5p (seed AAUCUCU)
Members: hsa-miR-216b-5p AAAUCUCUGCAGGCAAAUGUGA
